Organism: Homo sapiens
Source: ChEA3 tissue library, urinary
Content: genes co-expressed with the factor in samples of this tissue

Co-expressed genes (300):
AC144568.4, LMO7DN, OR52V1P, RP11-84A14.6, RP11-407P15.1, RP11-119D9.4, OR2A1, RP11-73B2.6, CYP2G1P, CR848007.2, XX-FW81066F1.2, RP11-343C2.9, RP5-937E21.8, ANKRD62P1, RP11-403I13.9, RP11-23J9.6, AC007272.3, RPL23AP51, CTD-2285G11.1, PGBD4P3, C14orf180, SUGT1P1, AC090958.5, RP3-511B24.5, RP11-193F5.4,
RP11-262H14.11, OR7E47P, TRIM26BP, KRT18P12, RNASE3, PGA5, RP11-50E11.2, RP5-875O13.6, PRSS51, TRGV3, SRP54-AS1, RAB40AL, CCDC196, RP11-605P22.1, FAM187B2P, OR6E1P, VPS11, AC018804.6, UBXN8, RP11-157L3.6, RP4-614O4.11, RP11-134E15.1, PKD1L3, XXBAC-BPG181B23.6, PFN1P3,
CTD-2666L21.1, RP11-505K9.4, TRGV1, RP13-210D15.4, RP11-369J21.13, RPS3AP34, POM121L9P, RP11-236F9.2, BMS1P7, PSPC1P1, AC213203.1, CYP4F25P, STRIP1, AC130709.1, RP11-727A23.1, BMS1P21, AC016582.2, EEF1DP2, CEP164P1, PPP1R2, RPS21P4, DEFB109D, RP11-301M17.1, SIGLEC22P, ESRRAP2,
HMGN2P28, RP3-465N24.5, RP11-508N22.9, H3P4, REP15, GLUD1P2, AGAP13P, ACOT6, YTHDF3, RP11-100G15.12, AC004381.8, CTD-2313N18.7, LGALS9DP, GLUD1P6, ANTXRLP1, CLDN34, ZBTB45P1, RNASE2, SYNJ2BP-COX16, ZNF705EP, OR51K1P, RP11-213G2.1, MIPEPP3, OR5AH1P, RP1-172H20.4,
RP11-214K3.25, NPPA, RP11-474N8.9, GS1-259H13.13, RP11-697N18.3, RP11-343C2.7, WASHC2FP, CTXN2, SCAMP1, PPP1R2P1, RP11-885B4.2, RP11-100G15.10, OR2A42, RP11-475I24.9, OR3A3, ENPP7P3, RP11-134G8.6, RP11-23J9.7, HMGN2P27, AP002884.2, LILRA3, AC023908.1, HNRNPA1P7, MRPL35P3, HMGB1P35,
SPTLC1P1, IGKJ2, VENTXP6, AC007389.1, RP11-119F19.4, RP11-58C22.1, CHRM1, TEX12, RP11-403F21.4, PFN1P8, BMS1P12, RP11-111F5.5, RP11-104G3.2, RPS4XP16, CCL27, RP11-204M4.2, AC055876.1, RP11-586K12.13, TAS2R12P, RP11-77K12.5, GCSHP3, RP11-141C7.5, TSTD3P, RP11-27I1.4, GJA9,
MBL1P, CATSPERZ, CCPG1, FAM91A1, SMURF2P1, PFN1P4, SPAAR, RP11-522B15.6, RP11-402G3.5, RP11-382B18.5, ST7, PTP4A1P6, ABHD16A, ENPP7P1, RP11-346J10.2, PDE4DIPP4, MISFA, ZNF705A, PDXDC1, RP11-123K3.4, FAM238A, GLUD1P3, RPS10P2, IDSP1, RP11-756A22.7,
LA16C-306E5.2, BTNL10P, PDPK2P, CCDC192, SAA2-SAA4, RP1-172N19.1, OR52H2P, RP11-795F19.5, C1QTNF9B, TPTE2P6, RP11-402G3.3, WASHC2EP, RP11-266K4.1, RP11-403P17.5, RP11-12A20.13, PTCHD3P1, RP1-302G2.5, RP11-690I21.3, KIAA0040, FAM86FP, RNASE4, TRGV2, XXBAC-BPG32J3.20, LINC02881, RP11-307N16.6,
CCDC175, ACKR5, FAM86B2, RP11-295P9.13, OFD1P6Y, ST3GAL1P1, RP11-1223D19.2, RP11-340E6.1, AC027682.1, RP11-113D6.10, NRN1L, RP11-392E22.5, AP003419.11, KRTAP5-11, NINJ2, NUDT7, ZBTB32, GRIFIN, PARP4P3, RP11-96L14.7, RPL23AP53, ALX3, OR5BK1P, AC018735.1, CDIPTOSP,
ADAM21, ANG, TEX21P, TBC1D26, HMGN2P36, RP11-10K17.3, AC243587.1, HMGN2P5, RPL23AP34, RFPL1, SLC30A5, RP11-146B14.1, HCG27, PCBP2, RP11-119J18.1, RP11-322E11.6, PFN1P6, RP11-727A23.8, KRTAP5-2, RP11-453E17.3, CCDC180, RP11-848G14.2, RP11-702H23.2, LRRC37A6P, AC010547.9,
MBLAC1, MRPS31P4, GOLGA8M, ULK4P2, AC131097.4, PHF24, GXYLT1P4, FAM86HP, RP11-472I20.5, RP11-141C7.2, RP11-303G3.6, BRD3OS, TPTE2P3, RP11-495P10.10, AC092835.2, FSIP1, SPDYE18, AGAP10P, RP11-903H12.5, BMS1P4, LINC00674, RP11-260N14.1, ADAM20P1, RP11-763B22.3, CDRT15,
CTC-295J13.3, ERICH6, IMPA1P1, VMA12, RP4-710L4.2, MICE, RP11-643G16.4, PDPK1, AC005779.2, RP4-777O23.3, RP11-81A22.5, RP11-506K19.1, ANKRD18CP, GBGT1, FAM90A12, PLGLB2, OVCA2, RP11-15H20.8, RP11-74M13.5, BBOF1, GPR79P, RP13-33H18.1, AMD1P1, RIOX1, SAPCD1

Transcription factor: NR2E3 (nuclear receptor subfamily 2 group E member 3)
